Organism: Homo sapiens
Source: Human Protein Atlas

Genes (192):
- A4GNT: (group enriched, 50.8 nCPM)
- AC004556.3: (cell type enhanced, 15.7 nCPM)
- ADAM28: (cell type enhanced, 377.1 nCPM)
- ADGRG6: (cell type enhanced, 114.7 nCPM)
- ADH1C: (cell type enhanced, 98.3 nCPM)
- AGR2: (cell type enhanced, 2518.9 nCPM)
- AKR7L: (cell type enhanced, 13.8 nCPM)
- ANKRD22: (cell type enhanced, 234.4 nCPM)
- ANXA10: (cell type enhanced, 587.8 nCPM)
- ARHGDIG: (cell type enhanced, 24.0 nCPM)
- ARL14EPL: (cell type enhanced, 3.5 nCPM)
- B4GALNT2: (cell type enhanced, 19.4 nCPM)
- BIVM-ERCC5: (cell type enhanced, 3.2 nCPM)
- BPIFB4: (cell type enhanced, 5.1 nCPM)
- C16orf89: (cell type enhanced, 82.3 nCPM)
- C2CD4B: (cell type enhanced, 77.9 nCPM)
- C2orf15: (cell type enhanced, 1.6 nCPM)
- C6orf58: (cell type enhanced, 425.5 nCPM)
- C9orf152: (cell type enhanced, 83.1 nCPM)
- CA9: (cell type enhanced, 80.2 nCPM)
- CAPN9: (cell type enhanced, 42.1 nCPM)
- CCKAR: (group enriched, 25.4 nCPM)
- CCKBR: (group enriched, 45.8 nCPM)
- CDC42EP1: (cell type enhanced, 157.9 nCPM)
- CDCA7: (cell type enhanced, 60.0 nCPM)
- CHRM3: (cell type enhanced, 597.4 nCPM)
- CISD3: (cell type enhanced, 35.8 nCPM)
- CLDN18: (cell type enhanced, 609.5 nCPM)
- CNTD1: (cell type enhanced, 54.7 nCPM)
- COX14 (cytochrome c oxidase assembly factor COX14): (cell type enhanced, 57.3 nCPM)
- COX16: (cell type enhanced, 57.2 nCPM)
- CRACR2B: (cell type enhanced, 97.9 nCPM)
- CREB3L1: (cell type enhanced, 158.1 nCPM)
- CREB3L4: (cell type enhanced, 55.0 nCPM)
- CTSE: (cell type enhanced, 400.8 nCPM)
- CXCL17: (cell type enhanced, 516.0 nCPM)
- CXCL5 (C-X-C motif chemokine ligand 5): (cell type enhanced, 67.9 nCPM)
- CYP4X1 (cytochrome P450 family 4 subfamily X member 1): (cell type enhanced, 57.2 nCPM)
- CYSTM1: (cell type enhanced, 1923.7 nCPM)
- DNAJC22: (cell type enhanced, 37.7 nCPM)
- DNAJC25-GNG10: (cell type enhanced, 8.7 nCPM)
- E2F8: (cell type enhanced, 27.0 nCPM)
- EEF1AKMT4: (cell type enhanced, 2.0 nCPM)
- EFNA4-EFNA3: (cell type enhanced, 1.6 nCPM)
- EIF4EBP3: (cell type enhanced, 15.6 nCPM)
- ELAPOR1: (cell type enhanced, 297.6 nCPM)
- ENC1: (cell type enhanced, 141.4 nCPM)
- ENSG00000267173: (cell type enhanced, 4.4 nCPM)
- ENSG00000273047: (cell type enhanced, 4.7 nCPM)
- EPHB3: (cell type enhanced, 106.5 nCPM)
- ERN2: (cell type enhanced, 93.0 nCPM)
- ETV5 (ETS variant transcription factor 5): (cell type enhanced, 140.5 nCPM)
- EXOC3L4: (cell type enhanced, 30.3 nCPM)
- FAM167A: (cell type enhanced, 7.9 nCPM)
- FBP2 (fructose-bisphosphatase 2): (cell type enhanced, 37.2 nCPM)
- FBXL13: (cell type enhanced, 243.6 nCPM)
- FMOD: (cell type enhanced, 148.4 nCPM)
- FOXA1: (cell type enhanced, 146.1 nCPM)
- FOXA2: (cell type enhanced, 55.7 nCPM)
- FOXA3: (cell type enhanced, 36.0 nCPM)
- FOXP4: (cell type enhanced, 48.5 nCPM)
- FOXQ1: (cell type enhanced, 203.6 nCPM)
- FUT1: (cell type enhanced, 26.4 nCPM)
- FUT8: (cell type enhanced, 704.7 nCPM)
- FUT9: (cell type enhanced, 1469.9 nCPM)
- GABARAP: (cell type enhanced, 185.2 nCPM)
- GALNT12 (polypeptide N-acetylgalactosaminyltransferase 12): (cell type enhanced, 131.1 nCPM)
- GATA4: (cell type enhanced, 14.2 nCPM)
- GATA5: (cell type enhanced, 18.3 nCPM)
- GATA6 (GATA binding protein 6): (cell type enhanced, 285.3 nCPM)
- GCNT1: (cell type enhanced, 225.7 nCPM)
- GCNT4 (glucosaminyl (N-acetyl) transferase 4): (cell type enhanced, 65.6 nCPM)
- GMDS: (cell type enhanced, 1792.9 nCPM)
- GPR150: (cell type enhanced, 2.4 nCPM)
- GPR160: (cell type enhanced, 210.2 nCPM)
- GPR35: (cell type enhanced, 34.9 nCPM)
- GPRIN2: (cell type enhanced, 16.5 nCPM)
- H2AC21: (cell type enhanced, 10.7 nCPM)
- H3-7: (cell type enhanced, 2.0 nCPM)
- H4C2 (H4 clustered histone 2): (cell type enhanced, 6.3 nCPM)
- HABP2: (cell type enhanced, 20.8 nCPM)
- HCAR1: (cell type enhanced, 5.1 nCPM)
- HID1: (cell type enhanced, 59.6 nCPM)
- HIGD2A: (cell type enhanced, 44.4 nCPM)
- HMGCS2: (cell type enhanced, 242.3 nCPM)
- HTR1B (5-hydroxytryptamine receptor 1B): (cell type enhanced, 1.9 nCPM)
- HTR1E: (cell type enhanced, 39.7 nCPM)
- IGHV2-5: (cell type enhanced, 2.8 nCPM)
- IGHV4-34: (group enriched, 2.4 nCPM)
- IGHV4-59: (cell type enhanced, 4.3 nCPM)
- IGHV4-61: (group enriched, 1.6 nCPM)
- IGKV3-11: (cell type enhanced, 3.1 nCPM)
- IGLV1-40: (cell type enhanced, 1.6 nCPM)
- IGLV1-44: (cell type enhanced, 1.9 nCPM)
- IGLV3-25: (cell type enhanced, 2.4 nCPM)
- IL33 (interleukin 33): (cell type enhanced, 128.4 nCPM)
- KANK4: (cell type enhanced, 44.3 nCPM)
- KAZALD1: (cell type enhanced, 23.4 nCPM)
- KCNE3: (cell type enhanced, 86.4 nCPM)
- LINGO1: (cell type enhanced, 269.6 nCPM)
- LIPF: (cell type enhanced, 29153.1 nCPM)
- LRRC17: (cell type enhanced, 57.1 nCPM)
- LRRC31: (cell type enhanced, 32.3 nCPM)
- LRRC75B (leucine rich repeat containing 75B): (cell type enhanced, 38.7 nCPM)
- LSM2: (cell type enhanced, 16.1 nCPM)
- LYZ: (cell type enhanced, 10561.1 nCPM)
- MC1R: (cell type enhanced, 2.7 nCPM)
- MECOM: (cell type enhanced, 1848.9 nCPM)
- MIA: (group enriched, 148.8 nCPM)
- MINDY4B: (cell type enhanced, 2.0 nCPM)
- MISP3: (cell type enhanced, 9.0 nCPM)
- MLPH: (cell type enhanced, 149.5 nCPM)
- MMEL1 (membrane metalloendopeptidase like 1): (cell type enhanced, 4.7 nCPM)
- MMP1: (cell type enhanced, 49.6 nCPM)
- MRPL12: (cell type enhanced, 11.7 nCPM)
- MRPL53: (cell type enhanced, 15.4 nCPM)
- MRPS17: (cell type enhanced, 7.4 nCPM)
- MST1R: (cell type enhanced, 24.7 nCPM)
- MUC1: (cell type enhanced, 117.1 nCPM)
- MUC6: (cell type enhanced, 37.6 nCPM)
- MYRF: (cell type enhanced, 72.6 nCPM)
- NBPF12 (NBPF member 12): (group enriched, 247.1 nCPM)
- NECTIN3: (cell type enhanced, 266.9 nCPM)
- NKX6-3: (cell type enhanced, 1.2 nCPM)
- NPDC1: (cell type enhanced, 81.5 nCPM)
- NUTM2A: (cell type enhanced, 1.2 nCPM)
- OOEP: (cell type enhanced, 843.7 nCPM)
- OR3A3: (cell type enhanced, 1.2 nCPM)
- OSBPL7: (cell type enhanced, 29.4 nCPM)
- PHETA1: (cell type enhanced, 34.8 nCPM)
- PIGR: (cell type enhanced, 1810.3 nCPM)
- PIK3C2G: (cell type enhanced, 1152.1 nCPM)
- POLR2J3: (cell type enhanced, 1.2 nCPM)
- POU2AF1: (cell type enhanced, 84.7 nCPM)
- PRSS16: (cell type enhanced, 25.9 nCPM)
- PTGER2: (cell type enhanced, 43.7 nCPM)
- PTH: (cell type enhanced, 2.8 nCPM)
- RGMB: (cell type enhanced, 119.7 nCPM)
- RHOBTB1: (cell type enhanced, 438.9 nCPM)
- RNASE10: (cell type enhanced, 1.6 nCPM)
- RNASE4: (cell type enhanced, 64.1 nCPM)
- RNF183: (cell type enhanced, 15.6 nCPM)
- ROR1: (cell type enhanced, 630.5 nCPM)
- RPL17: (cell type enhanced, 572.0 nCPM)
- RPL39: (cell type enhanced, 2689.5 nCPM)
- RPL41: (cell type enhanced, 6117.4 nCPM)
- RPS17: (cell type enhanced, 2326.4 nCPM)
- SBSPON: (cell type enhanced, 81.8 nCPM)
- SERPINA4: (cell type enhanced, 2.4 nCPM)
- SGSM3: (cell type enhanced, 44.8 nCPM)
- SHISA6: (cell type enhanced, 115.3 nCPM)
- SIM2: (cell type enhanced, 79.8 nCPM)
- SLC12A2: (cell type enhanced, 1033.7 nCPM)
- SLC26A6: (cell type enhanced, 34.3 nCPM)
- SLC28A2: (cell type enhanced, 38.5 nCPM)
- SLC41A2: (cell type enhanced, 284.8 nCPM)
- SLC9A2: (cell type enhanced, 191.7 nCPM)
- SLC9A4: (cell type enhanced, 170.1 nCPM)
- SMIM22: (cell type enhanced, 574.3 nCPM)
- SMIM44: (cell type enhanced, 1.6 nCPM)
- SNTB1: (cell type enhanced, 469.6 nCPM)
- SOWAHA: (cell type enhanced, 21.7 nCPM)
- SOX21: (cell type enhanced, 29.4 nCPM)
- SOX9: (cell type enhanced, 336.9 nCPM)
- SP5: (cell type enhanced, 4.7 nCPM)
- SPDEF: (cell type enhanced, 86.9 nCPM)
- SRMS: (cell type enhanced, 9.0 nCPM)
- SRXN1 (sulfiredoxin 1): (cell type enhanced, 3.1 nCPM)
- SSTR1: (cell type enhanced, 9.7 nCPM)
- STK32B: (cell type enhanced, 120.5 nCPM)
- SULT1C2: (cell type enhanced, 125.9 nCPM)
- SYNJ2BP: (cell type enhanced, 1.2 nCPM)
- TESC: (cell type enhanced, 200.6 nCPM)
- TFPT: (cell type enhanced, 46.6 nCPM)
- TMC5: (cell type enhanced, 424.1 nCPM)
- TMEM92: (cell type enhanced, 27.9 nCPM)
- TMEM97: (cell type enhanced, 170.9 nCPM)
- TMPRSS2: (cell type enhanced, 293.7 nCPM)
- TMPRSS3: (cell type enhanced, 35.9 nCPM)
- TNN: (cell type enhanced, 4.0 nCPM)
- TOX3: (cell type enhanced, 198.9 nCPM)
- TSPAN8 (tetraspanin 8): (cell type enhanced, 739.0 nCPM)
- TTC6: (cell type enhanced, 212.1 nCPM)
- UGT2B15: (cell type enhanced, 9.1 nCPM)
- UNC5CL: (cell type enhanced, 52.1 nCPM)
- VRTN: (cell type enhanced, 3.1 nCPM)
- VSIG1: (cell type enhanced, 176.6 nCPM)
- VSIG2: (cell type enhanced, 242.1 nCPM)
- VWA2: (cell type enhanced, 73.6 nCPM)
- WDR74: (cell type enhanced, 147.0 nCPM)
- XYLT2: (cell type enhanced, 106.2 nCPM)
- ZNF816-ZNF321P: (cell type enhanced, 9.9 nCPM)

Gene class: Elevated expression in Mucous neck cells (cell type)
